Organism: Saccharomyces cerevisiae S288C
Source: Saccharomyces Genome Database phenotype annotations (part 3 of 3)

Genes whose perturbation gives this phenotype, continued:
- YTM1: conditional, classical genetics, elevated temperature (37°C) PMID:16287855; overexpression, classical genetics, accumulation of 27S pre-rRNA processing intermediates PMID:20542003
- NDD1: overexpression, classical genetics, increased steady-state levels of CLB1, CLB2, and SWI5 mRNAs PMID:10207056
- UBP3: null, large-scale survey PMID:16027361
- AIM44: unspecified, classical genetics, increased expression of a filamentous MAPK-pathway dependent growth reporter, FUS1-HIS3, in the abse PMID:38560781; unspecified, classical genetics, increased fMAPK activity based on increased expression of a fMAPK-pathway dependent reporter, FUS1-l PMID:38560781
- ILV1: null, classical genetics, 1.75-fold increase in expression PMID:33502852; null, classical genetics, 2.37-fold increase in expression PMID:33502852
- TIF11: reduction of function, classical genetics, non-starvation conditions, GCN2+ background PMID:17332751
- PDC6: null, classical genetics PMID:33502852; null, classical genetics, increased expression of ALD1 and ALD2 mRNA PMID:33502852
- VTC4: null, classical genetics, 3-fold increase in expression of DDR2 mRNA compared to wt PMID:34070801
- ARO9: null, homozygous diploid, 4.5-fold increase in the expression of ARO10 mRNA, as assayed by qRT-PCR PMID:33852023; null, heterozygous diploid, significant increase in the expression of GAP1 mRNA relative to wt PMID:36468155; null, heterozygous diploid, significant increase in the expression of MEP2 mRNA relative to wt PMID:36468155
- DIP2: repressible, classical genetics PMID:15489292
- GRR1: null, classical genetics, glucose medium (repressing conditions) PMID:2201902
- SSN2: null, systematic mutation set PMID:17660569
- LRP1: null, classical genetics PMID:12972615; null, classical genetics PMID:15489286; null, classical genetics PMID:18591258
- LPD1: null, classical genetics, upregulated more than two fold PMID:16361226
- ERV14: null, classical genetics PMID:42026727
- MOT2: null, classical genetics, YPD, ~2-fold increase in the expression of ATG8 mRNA in nutrient rich conditions PMID:40756277; null, classical genetics, nitrogen starvation medium, ~9-fold increase in the expression of ATG8 mRNA during nitrogen starvation compared to an ~6-fold in PMID:40756277
- YJR084W: null, classical genetics PMID:19061648
- SCC2: reduction of function, classical genetics, YPGal, GAL2 mRNA is induced faster and to higher levels than in wt cells upon shift to galactose-containing PMID:19948494
- STE7: overexpression, classical genetics, galactose (2%), increased induction of an ERK-type MAPK growth reporter, FUS1-HIS3, in a ste4 null background to bia PMID:33335117
- NME1: conditional, classical genetics, permissive temperature (25°C), accumulation of 35S pre-rRNA, aberrant 24S pre-rRNA, and 5.8S rRNAs carrying 5' extensions PMID:1741255
- FPR4: null, classical genetics, ~7-fold increase in the expression of PHO5 mRNA PMID:38058218; null, classical genetics, ~7-fold increase in the expression of TPO2 mRNA PMID:38058218; reduction of function, classical genetics, ~2.5-fold increase in the expression of PHO5 mRNA PMID:38058218; 12 more
- IPK1 (inositol pentakisphosphate 2-kinase): null, systematic mutation set PMID:17660569
- YPQ1: null, classical genetics, lysine-free minimal medium, induction of LYS9 mRNA after lysine withdrawal occurs earlier and is more pronounced in the null mut PMID:42114997
- SUI1: reduction of function, classical genetics, gcn2∆ background PMID:17504939; reduction of function, classical genetics, non-starvation conditions, GCN2+ background PMID:17504939; reduction of function, classical genetics, gcn2∆ background PMID:19751744
- TLD1 (triglyceride-associated lipolysis regulator TLD1): null, classical genetics, increased levels of PMP3 mRNA in the null mutant relative to wt PMID:39245192
- MRS2: null, classical genetics PMID:1551905
- ZNF1: null, classical genetics, glucose (2%), 2-9 fold up-regulation of HSP104, LHS1, SSA1, HAC1 and SSA1 mRNAs relative to wt in glucose-grown ce PMID:34105981; null, classical genetics, glucose (2%), 2.5-fold up-regulation of UGP1, GPH1, PGM2 and TSL1 relative to wt in glucose-grown cells PMID:34105981; null, classical genetics, glucose (2%), up-regulation of SMI1, GPP1 and GPP2 relative to wt in high glucose-grown cells PMID:34105981; 2 more
- PDR18: null, classical genetics, elevated temperature (40°C), 2.4-fold increased in transcript levels of ergosterol biosynthesis gene ERG11 when cultivated at ele PMID:32985771; null, classical genetics, elevated temperature (40°C), 2.5-fold increased in transcript levels of ergosterol biosynthesis gene ERG25 when cultivated at ele PMID:32985771; null, classical genetics, elevated temperature (40°C), 2.5-fold increased in transcript levels of ergosterol biosynthesis gene ERG3 when cultivated at elev PMID:32985771; 2 more
- YSH1: conditional, classical genetics, reduced temperature (15°C) PMID:18971324
- SGD1: repressible, classical genetics, abundance of 35S pre-rRNA is increased; abundance of 18S and 20S species is decreased PMID:19806183
- SCH9: null, classical genetics, glucose, increase in the expression of a CAT8 promoter driven lacZ reporter in glucose-grown cells; similar r PMID:33901283; null, classical genetics, glucose, increase in the expression of a HAP4 promoter driven lacZ reporter in glucose-grown cells; similar r PMID:33901283; null, classical genetics, glucose, increase in the expression of an ADR1 promoter driven lacZ reporter in glucose-grown cells; similar  PMID:33901283; 3 more
- SNT309: null, classical genetics, elevated temperature (39°C) PMID:9528791; null, classical genetics, ~9-fold increase in the levels of unspliced, intron-containing RPS31B pre-mRNA relative to wt PMID:39055101
- DBP8: repressible, classical genetics PMID:11222764; dominant negative, classical genetics PMID:16449634
- SKI8: null, classical genetics PMID:7739557; unspecified, classical genetics PMID:6371496; null, classical genetics PMID:9482746; 3 more
- BFR2: repressible, classical genetics, abundance of 35S pre-rRNA is increased; abundance of 18S and 20S species is decreased PMID:19806183
- TGS1: null, classical genetics PMID:20621096; null, classical genetics, intron is not removed and 3' end is not efficiently processed PMID:20621096
- PRP16: unspecified, classical genetics PMID:2890553
- PHO85: null, classical genetics, 2-fold increase in the levels of SRL3 (WHI7) mRNA in the null mutant relative to wt PMID:38233717; null, classical genetics, increase in the expression of SRL3 mRNA in the null mutant that is dependent on the presence of Swi5 PMID:39285615
- DBP3: null, classical genetics PMID:9032262
- SRC1: null, classical genetics, significant up-regulation of CHO1 mRNA PMID:32973112
- STB1: null, classical genetics, alpha-factor, elevated transcript levels at a G1 phase block and immediately after release PMID:18794370
- AZF1: null, classical genetics, increased expression of CTT1 mRNA in the null mutant which is further enhanced in an azf1-Δ ras2-Δ d PMID:38029141
- MET4: activation, classical genetics, YPD, 2-fold increase in the levels of MET17 mRNA, a Met4p target gene, in nutrient-rich YPD PMID:42236438; activation, classical genetics, YPD, 20–25-fold increase in the levels of SAM1 mRNA, a Met4p target gene, in nutrient-rich YPD PMID:42236438; activation, classical genetics, YPD, 9-10-fold increase in the levels of CYS3 mRNA, a Met4p target gene, in nutrient-rich YPD PMID:42236438
- UTP13: repressible, classical genetics PMID:15489292
- PRP8: conditional, classical genetics, elevated temperature (36°C) PMID:2835658; conditional, classical genetics, elevated temperature (37°C) PMID:6338478; reduction of function, classical genetics, indicative of broad splicing defect PMID:26968627
- RCK1: overexpression, classical genetics, significant increase in the expression of AIM14 mRNA PMID:39326682; overexpression, classical genetics, significant increase in the expression of BCK1 mRNA PMID:39326682; overexpression, classical genetics, significant increase in the expression of MSN2 and MSN4 mRNAs PMID:39326682; 6 more
- MET30 (ubiquitin-binding SDF ubiquitin ligase complex subunit MET30): activation, classical genetics, upregulation of MET17 mRNA and insensitivity to changes in the cells sulfur status PMID:39378345
- ZNG1: null, classical genetics, low zinc | zinc (1μM), mRNA abundance is increased in the null mutant grown in zinc-limiting conditions, and higher in the  PMID:35584675
- SPB4: dominant negative, classical genetics, modest increase PMID:16449635
- RGD2: null, classical genetics, YP-GAL (2% galactose), modest ~0.5-fold increase in the expression of FLO11 mRNA PMID:32665277
- SHQ1: repressible, classical genetics PMID:12228251
- DHR2 (RNA helicase): dominant negative, classical genetics PMID:16449634
- RIO1: dominant negative, classical genetics PMID:24948609; overexpression, classical genetics PMID:24948609; repressible, classical genetics, significant, centromere-dependent increase in the number of short centromeric transcripts (cenRNA) a PMID:37263996
- IXR1 (DNA-binding transcription repressor IXR1): null, classical genetics, aerobic conditions, similar results in the W303 background PMID:20345897
- SYM1: null, classical genetics, 1.4-fold increase in GPD2 mRNA levels as compared to wt cells PMID:36791826; null, classical genetics, 20% increase in GUT2 mRNA levels compared to wt cells PMID:36791826
- NRD1: conditional, classical genetics PMID:18591258; reduction of function, classical genetics, also observed to lesser extent for mutant deleted for residues 151-214 (NID domain) PMID:21709022
- CDC39: conditional, classical genetics, elevated temperature (37°C), ~2-fold increase in expression of CYC1-lacZ, a construct containing the native CYC1 promoter, both i PMID:11180453
- SOD1: null, classical genetics, expression of ADH2 mRNA is upregulated in the null mutant PMID:36614102; null, classical genetics, upregulation of GND1 mRNA expression in the null mutant PMID:36614102; null, classical genetics, upregulation of ZWF1 mRNA expression in the null mutant PMID:36614102; 1 more
- MTR2: conditional, classical genetics, elevated temperature (37°C), increased accumulation in nucleus PMID:8045930
- NOC4: repressible, classical genetics PMID:15590835
- SUI2: conditional, classical genetics, elevated temperature (37°C) PMID:2678106; unspecified, classical genetics, 2-fold increase in expression PMID:2678106
- YRR1: unspecified, classical genetics, SNQ2 mRNA is upregulated 5.4-fold relative to wt PMID:36899374; unspecified, classical genetics, YOR1 mRNA is upregulated 4.5-fold relative to wt PMID:36899374; unspecified, classical genetics, SNQ2 mRNA is upregulated 2.2-fold relative to wt PMID:36899374; 3 more
- CRT10: null, classical genetics PMID:25534857
- CBF2 (Cbf2p): conditional, classical genetics, elevated temperature (37°C) | alpha-factor block release, 20- to 175-fold increase in the levels of centromeric transcripts (cenRNA), depending on the centrom PMID:37263996
- NAM7: null, classical genetics PMID:12881429; null, classical genetics, xrn1 null mutant background PMID:12881429; null, classical genetics, significant increase in mRNA half-life PMID:24206186
- RSC3: overexpression, classical genetics, galactose (2%), increased induction of an ERK-type MAPK growth reporter, FUS1-HIS3, in a ste4 null background to bia PMID:33335117
- CBF1: null, classical genetics, 2.5-7.5-fold increase in the number of centromeric transcripts (cenRNA), depending on the centromere PMID:37263996
- DIG1 (Dig1p): null, classical genetics, increased expression of a fMAPK-pathway dependent reporter, FUS1-lacZ relative to wt, in this fMAPK  PMID:38560781; null, classical genetics, increased expression of a filamentous MAPK-pathway dependent growth reporter, FUS1-HIS3, in the abse PMID:38560781; null, classical genetics, increased fMAPK activity based on increased expression of a fMAPK-pathway dependent growth reporter, PMID:38560781
- ADR1: overexpression, classical genetics PMID:16339724
- FZF1: reduction of function, classical genetics, transcription of YHB1 mRNA is increased in the mutant with the fourth zinc-finger mutated without tr PMID:34245655
- FUN30: null, classical genetics, increased pre-mRNA levels PMID:32234239
- PEX3: null, classical genetics, increased INO1 mRNA levels in the null mutant PMID:41612055
- TIP1: null, classical genetics, YP-GAL (2% galactose), modest ~0.5-fold increase in the expression of FLO11 mRNA PMID:32665277
- PWP2 (snoRNA-binding rRNA-processing protein PWP2): repressible, classical genetics PMID:15590835; repressible, classical genetics PMID:15489292
- YBT1: null, classical genetics, upregulated less than two fold PMID:16361226; null, classical genetics, upregulated more than two fold PMID:16361226
- YBL028C: null, classical genetics, significant up-regulation of CHO1 mRNA in nucleolar expansion mutants PMID:32973112
- SSA1: dominant negative, classical genetics, chronic activaton of the heat shock response based on expression of lacZ driven by a heat shock elem PMID:36030825
- TOR2: null, heterozygous diploid, increase in the expression of MEP2 mRNA relative to wt PMID:36468155
- LOC1: null, classical genetics PMID:16871394
- AGP2: null, classical genetics, 5-fold up-regulation of the mRNA of PDR5, a gene encoding an ABC transporter PMID:38776347
- ENP2: repressible, classical genetics, abundance of 35S pre-rRNA is increased; abundance of 18S and 20S species is decreased PMID:19806183
- SEN1: conditional, classical genetics, elevated temperature (37°C) PMID:3284787
- YJU2: repressible, classical genetics PMID:17515604
- BOL2: null, classical genetics PMID:18281282
- RAT1: conditional, classical genetics, elevated temperature (37°C), 5' extended form of snR190, 42 nt longer than the mature form, accumulates; 5' extended form of U14, PMID:9488433; conditional, classical genetics, elevated temperature (37°C), excised pre-rRNA spacer region fragments accumulate, such as the 5' ETS A0-A1 fragment and a fragmen PMID:9488433; conditional, classical genetics, elevated temperature (37°C) PMID:19026778; 2 more
- PRP46: repressible, classical genetics PMID:12554883
- DRN1: null, classical genetics, mild accumulation compared with dbr1 deletion mutant PMID:24919400; reduction of function, classical genetics PMID:24919400
- CDC14: reduction of function, classical genetics, 2-fold increase in expression of FKS2 mRNA PMID:36876065
- STB5: null, classical genetics, nitrogen starvation, expression of ATG10 mRNA is significantly upregulated in the null mutant during nitrogen starvation  PMID:37345792; null, classical genetics, nitrogen-replete, expression of ATG10 mRNA is significantly upregulated in the null mutant when grown under nitrogen-r PMID:37345792; null, classical genetics, nitrogen-replete, expression of ATG41 mRNA is significantly upregulated in the null mutant when grown under nitrogen-r PMID:37345792; 1 more
- REG1: null, classical genetics, glucose medium (repressing conditions) PMID:2201902; unspecified, classical genetics, increased expression of a filamentous MAPK-pathway dependent growth reporter, FUS1-HIS3, in the abse PMID:38560781; unspecified, classical genetics, increased fMAPK activity based on increased expression of a fMAPK-pathway dependent reporter, FUS1-l PMID:38560781
- CAB1: reduction of function, classical genetics, minimal medium supplemented with 100 μm pantothenic acid | p, 1.8-fold increase in ERG1 mRNA levels relative to wt PMID:31409644; reduction of function, classical genetics, minimal medium supplemented with 100 μm pantothenic acid | p, 2.4-fold increase in ERG2 mRNA levels relative to wt PMID:31409644; reduction of function, classical genetics, minimal medium supplemented with 100 μm pantothenic acid | p, 2.5-fold increase in ERG11 mRNA levels relative to wt PMID:31409644; 3 more
- CCM1: null, classical genetics, increased buildup of unprocessed 15S rRNA transcripts PMID:32152734
- SWM2: null, classical genetics PMID:20621096; null, classical genetics, intron is not removed and 3' end is not efficiently processed PMID:20621096
- OLE1: conditional, classical genetics, elevated temperature (34°C), 3-fold increase in MGA2 mRNA levels in the mutant relative to wt PMID:41060802; conditional, classical genetics, elevated temperature (34°C), substantial induction of OLE1 mRNA in the mutant relative to wt; induction is reversed in an ole1-S2 PMID:41060802
- ALD4 (aldehyde dehydrogenase (NADP(+)) ALD4): null, classical genetics, 7.11-fold increase in expression PMID:33502852; null, classical genetics, 7.37-fold increase in expression PMID:33502852; null, classical genetics, significant increase in the expression of ADH1 mRNA relative to wt, as measured by qPCR PMID:39462103; 3 more
- RSC2: null, classical genetics, increased abundance of 35S pre-rRNA PMID:23962978; null, classical genetics, ~ 5-fold increase in 35S pre-rRNA abundance PMID:23962978
- HPC2: null, classical genetics, increased abundance of the 35S rRNA precursor in null mutants of HIR complex subunits PMID:23962978
- GLE1: conditional, classical genetics, elevated temperature (37°C), nuclear mRNA accumulation at 37 deg C PMID:20371601
- CWC24: repressible, classical genetics PMID:17974558
- PRP43 (DEAH-box ATP-dependent RNA helicase PRP43): conditional, classical genetics, elevated temperature (37°C), accumulation of pre-mRNA and excised intron lariats PMID:9342317
- CCP1: overexpression, classical genetics PMID:33597082; overexpression, homozygous diploid PMID:33597082
- AFT1: activation, classical genetics, iron-free, increased FET3 mRNA levels relative to wt under conditions of iron deprivation; levels are incomplet PMID:7720713; activation, classical genetics, iron-free, increased FRE1 mRNA levels relative to wt under conditions of iron deprivation; levels are incomplet PMID:7720713; activation, classical genetics, iron-free, increased FRE2 mRNA levels relative to wt under conditions of iron deprivation; levels are incomplet PMID:7720713; 4 more
- GAL83: unspecified, classical genetics, glucose medium (repressing conditions) PMID:2201902
- SNR10: null, classical genetics PMID:3327689
- HIR3: null, classical genetics, increased abundance of the 35S rRNA precursor in null mutants of HIR complex subunits PMID:23962978
- SND3: null, classical genetics, nuclear tRNA accumulation PMID:17409072; null, classical genetics, ARE2 mRNA level increased 1.5 to 1.9-fold relative to wt cells PMID:32462239; null, classical genetics, CHO2 mRNA level increased relative to wt cells PMID:32462239; 9 more
- RPL8A: null, classical genetics, significant up-regulation of CHO1 mRNA in nucleolar expansion mutants PMID:32973112
- PGD1: null, classical genetics, elevated temperature (39°C) PMID:9409823; null, classical genetics, increased expression of genes involved in NADPH production relative to wt including: IDP3, UTR1 and  PMID:39082808; null, classical genetics, increased expression relative to wt PMID:39082808
- MTR4 (ATP-dependent RNA helicase MTR4): repressible, classical genetics PMID:10734186; conditional, classical genetics, elevated temperature (37°C) PMID:10611222; repressible, classical genetics PMID:10508172; 3 more
- STE20: null, classical genetics, anaerobic conditions, mimicked by hem1 null PMID:19793923
- SNU114: repressible, classical genetics PMID:9233818
- MUD2: null, classical genetics PMID:18375978
- RRP45: repressible, classical genetics PMID:10465791; repressible, classical genetics PMID:10734186; repressible, classical genetics PMID:10508172
- RRP3: dominant negative, classical genetics PMID:16449634
- SYF1: repressible, classical genetics PMID:11105756
- EAF1: null, classical genetics, increased expression of GSY2 mRNA in the null mutant PMID:33253187
- DCP2: unspecified, classical genetics, preferential stabilization of ribosomal protein mRNAs PMID:20513766; conditional, classical genetics, Dcp2p represses ATG gene expression in nutrient-replete conditions; dcp2-7 mutant shows increased mR PMID:26098573
- PIP2: unspecified, classical genetics, glycerol medium (YPG), expression level in glycerol is 3- to 4-fold higher than the wild-type control PMID:8972187; unspecified, classical genetics, increased expression compared to wild type after 30 minutes, no difference after 90 minutes PMID:20395639
- FCF2: repressible, classical genetics PMID:16762320; repressible, classical genetics, abundance of 35S pre-rRNA is increased; abundance of 18S and 20S species is decreased PMID:19806183
- GLY1: null, classical genetics, increased expression of ALD1, ALD4, and ALD6 mRNA PMID:33502852
- ARP8: overexpression, classical genetics PMID:18463149
- UPF3: null, classical genetics, xrn1 null mutant background PMID:12881429; null, classical genetics, significant increase in mRNA half-life PMID:24206186
- KCS1: null, classical genetics, SC-inositol, PHO84 mRNA expression is upregulated in the null mutant PMID:42567923
- ESF2: repressible, classical genetics PMID:15964808
- DEP1: unspecified, classical genetics, grown in presence of inositol and choline PMID:8056324
- CCR4: null, classical genetics, expression of 18S and 25S rRNAs increased relative to wild type PMID:30575729; null, classical genetics, expression of SNR30 and SNR60 increased relative to wild type PMID:30575729
- SNR31 (ncRNA): null, classical genetics PMID:8265353
- SEN2: conditional, classical genetics, reduced temperature (15°C) PMID:2182322
- ARO10: null, homozygous diploid, 2-fold increase in the expression of FLO family member, FLO1 and 1.5-fold increase in FLO9 mRNA expr PMID:33852023
- SRM1: conditional, classical genetics, elevated temperature (37°C), increased accumulation in nucleus PMID:8045930
- RRP36 (rRNA-processing protein RRP36): repressible, classical genetics, abundance of 35S pre-rRNA is increased; abundance of 18S and 20S species is decreased PMID:19806183; repressible, classical genetics, glucose carbon source PMID:20038530
- RNA1: repressible, classical genetics PMID:12837249
- RPO21: conditional, classical genetics PMID:18676807; conditional, classical genetics PMID:27001033
- THP3: null, classical genetics PMID:19061648
- HAS1: repressible, classical genetics PMID:15242642; dominant negative, classical genetics PMID:16449635
- YJL218W: null, classical genetics, significant upregulation of FAA3 mRNA PMID:35689329
- TUB3: null, classical genetics, significant increase in the levels of TUB1 pre-mRNA relative to wt PMID:37675603; null, classical genetics, significant increase in the levels of mature TUB1 mRNA relative to wt PMID:37675603
- NFU1: null, classical genetics, significant increase in the levels of SDH2 mRNA in the strain expressing nfu1-C196F, an allele model PMID:40233434; reduction of function, classical genetics, increase in the levels of COX4 mRNA in cells expressing nfu1-R166W, an allele modeled on a pathogeni PMID:40233434
- FAP1: null, classical genetics, delayed 18S nonfunctional rRNA decay PMID:36113412
- NAB2: conditional, classical genetics, permissive temperature (30°C), elevated levels of the SUP56 primary transcript, the pre-tRNA and the mature tRNA PMID:21680710
- HBS1 (ribosome dissociation factor GTPase HBS1): overexpression, classical genetics PMID:18463149
- FAL1: dominant negative, classical genetics PMID:16449634
- CTL1: null, large-scale survey PMID:16027361
- UTP23: repressible, classical genetics PMID:16769905
- PAH1: null, classical genetics, ~ 8-fold increase in expression of HMG1 mRNA using qRT-PCR PMID:32058036; null, phenotype assays, ~ 10-fold increase in expression of ERG20 mRNA using qRT-PCR PMID:32058036; null, phenotype assays, ~ 22-fold increase in expression of ERG1 mRNA using qRT-PCR PMID:32058036; 2 more

Further genes annotated to more specific terms (24):
- CAN1 (arginine permease CAN1)
- RIM20 (Rim20p)
- SAS2 (histone acetyltransferase)
- TRP5 (tryptophan synthase TRP5)
- SAP1 (putative AAA family ATPase SAP1)
- YPK9 (putative acid anhydride hydrolase)
- RIM8 (Rim8p)
- YPR015C (uncharacterized protein)
- HEF3 (translation elongation factor EF-3)
- HOG1 (mitogen-activated protein kinase HOG1)
- CAR1 (arginase)
- RTG2 (Rtg2p)
- MID1 (Mid1p)
- HAP4 (transcription factor HAP4)
- RIM9 (Rim9p)
- RIM21 (Rim21p)
- GCN5 (histone acetyltransferase GCN5)
- RIM13 (Rim13p)
- RHO5 (Rho family GTPase RHO5)
- PRE1 (proteasome core particle subunit beta 4)
- RDS1 (Rds1p)
- ERG6 (sterol 24-C-methyltransferase)
- RIM101 (alkaline-responsive transcriptional regulator RIM101)
- CCH1 (calcium channel protein CCH1)

Phenotype: RNA accumulation: increased
Abundance of a specified RNA or class of RNAs.
Child terms with annotated genes: RNA accumulation: increased (doxycycline) (2); RNA accumulation: increased (furfural) (3); RNA accumulation: increased (tunicamycin) (1); RNA accumulation: increased (hydrogen peroxide) (4); RNA accumulation: increased (calcium dichloride) (9); RNA accumulation: increased (4-nitroquinoline N-oxide) (1); RNA accumulation: increased (vanillin) (2); RNA accumulation: increased (sodium chloride) (4); RNA accumulation: increased (isobutanol) (1); RNA accumulation: increased (aluminium trichloride) (2); RNA accumulation: increased (4,7-diphenyl-1,10-phenanthroline 4',4''-disulfonate) (4); RNA accumulation: increased (1,4-dithiothreitol) (1); RNA accumulation: increased (allyl alcohol) (1); RNA accumulation: increased (acetic acid) (4); RNA accumulation: increased (sirolimus) (1); RNA accumulation: increased (methylglyoxal) (1); RNA accumulation: increased (catechol) (1); RNA accumulation: increased (methionine) (1)
